BAZ2B (bromodomain adjacent to zinc finger domain 2B)
Homo sapiens, ChEA3 tissue library, prostate

Content: genes co-expressed with the factor in samples of this tissue

Co-expressed genes (300):
ANKRD36, AHI1, CFLAR, ANKRD36B, MBD5, NKTR, PLEKHA5, CHD9, ZNF333, REV3L, REL, ZNF292, ZNF814, BOD1L1, LRCH3, MYO9A, GTF2IRD2, RUFY3, ZNF506, ZNF562, NPIPB4, SHPRH, ATXN3, CARINH, ZNF224,
CHD2, ACOT11, ALPK1, HOOK3, INO80D, TET2, RGPD6, ARID1B, TRIM38, SECISBP2, TSHZ2, NOPCHAP1, APOL4, CATSPER2, RORA, AOPEP, HLA-DQA1, CCDC125, PNISR, PLA2R1, MAGI2, SLFN12L, NPHP3, EFHC1, ZFP14,
CRYBB2P1, FAM241A, WTIP, GCC2, ICA1L, ANKRD12, ARL17B, ZNF493, SMAD2, POU5F2, RP11-9J18.1, FGF13, RP11-274B21.1, MDM4, ZNF280D, PARD3B, N4BP2L2, POLR2J3, ABCA9, FAM47E, ABCA5, CA5B, MTRFR, SMG1, TCAF2,
GTF2IRD2B, ZNF891, ERVW-1, ZNF483, CCDC66, AC073333.1, RASGEF1B, SYTL4, LPP, ATAD2B, RP11-437B10.1, AKR1B15, ZBTB20, INTU, ASPA, CCDC122, TCF4, HELB, ANKLE1, ABCA6, TRIM56, KLRD1, ZNF439, AGO3, XAF1,
AMN1, PHC3, ATP9B, ZNF37BP, CARD8, B4GALNT2, NOTCH2NLA, CDKL5, RP11-124L9.2, CC2D2A, CFAP44, EPB41L4A, DMD, TIGD1, ENOSF1, OPHN1, ZNF445, CPLANE1, KMT2E, RGPD8, ZNF83, ABI2, ZNF793, AC009060.1, TIAM2,
LRP2BP, ATXN1, KLF8, THADA, ZNF611, ZNF26, BPTF, GOLGA2P5, NPIPB5, MACROD2, KMT2A, TBCK, ZSCAN30, TYW5, MACF1, RGPD5, GOLGA4, MPDZ, AP000347.2, KYNU, FSIP2, KIR3DX1, GPR155, ZNF841, SLC25A27,
OLA1P3, LRRC37A3, RPAP2, CHST12, NHSL2, BLTP1, PAPPA, FAM221A, PTCHD1, TEX9, CLEC2D, LRRTM2, SHROOM4, CYB5R4, PBX1, ZNF875, FBXL20, SORBS2, CNKSR3, RP11-455G16.1, ARL10, ZNF37A, RIC3, USP34, SBF2,
CEP68, FRK, AL023806.1, RBMS3, CSPG4P12, TNRC6B, CREBRF, SMG1P7, CCSER1, ZMAT1, MTO1, SPATA6L, BCAS3, PDE6A, TPH2, ITK, MEIS1, L3MBTL1, ELF2, LINC02898, RP11-188C12.2, ITGA1, KATNAL2, HLA-L, ZNF587B,
RUNX1T1, CACNB4, TVP23C, CLN5, NIBAN3, BRD10, SYNE1, ZNF431, ZNF141, MPV17L, PRDM5, FRMD4A, NEDD4, CTD-2554C21.2, C4BPB, GPRASP1, ATXN7, AAK1, INTS6, WHAMMP3, GPM6B, PCSK7, FARP1, ADAM32, C12orf76,
ZC3H6, CENPC, DIP2C-AS1, ZNF331, CECR7, GSDMB, AC024560.3, ALMS1, ZNF587, ZNF667, GK5, SMG1P1, GALR1, ALG11, APOL6, RP11-226E21.4, ACSM2A, SLC35E3, PIEZO2, CEP112, SPDYE16, CCDC30, MLYCD, ZNF660, AL136097.1,
MIPOL1, ZEB2, RPL32P3, ANKRD44, TTC7B, PREX2, MAPK10, ZNF233, SPATA31G1, ODF2L, UNC80, PHYKPL, TMEM212, FAM227A, DMTF1, ADGRE2, ZNF519, FBXL2, MYORG, STAG3, CCDC144BP, USP49, ZNF621, ATXN2, UTY,
ZNF417, ABCA8, STARD9, ZDHHC15, PEAK1, KLHL6, KALRN, PCDHA4, WDR27, DDHD1, EFCAB6, NBPF19, MED28, ARIH1, FRA10AC1, GARRE1, KIAA0825, SLMAP, C2CD3, RYR3, ZNF586, PLA2G4C, ARMCX4, ADCY2, HERC2P9
